Organism: Homo sapiens
Source: miEAA, NPInter mature

microRNAs (1):
- hsa-miR-106a-3p

microRNA set: RP11-21A7A.3
